Mitochondrial prohibitin complex
Homo sapiens, Enrichr library Jensen COMPARTMENTS

Set type: proteins located in a subcellular compartment
Resource: http://compartments.jensenlab.org/

Genes (11):
CALR, PHB1, PHB2, PLEKHM3, PPP1R9A, RGN, RNU12-2P, RNU6ATAC, SEPTIN9, SPHK1, TFAM
